# Gerstmann-Straussler-Scheinker syndrome

Organism: Rattus norvegicus
Source: Rat Genome Database disease ontology annotations
Evidence codes: ISO sequence orthology; ISS sequence or structural similarity

A prion disease characterized by adult onset of memory loss, dementia, ataxia, and pathologic deposition of amyloid-like plaques in the brain.

Genes annotated directly (1):
- Prnp (prion protein): ISO from OMIM; ISO from ClinVar PMID:10050890; ISO from CTD PMID:10203975; 1 more

Identifier: DOID:4249
Synonyms: cerebellar ataxia, progressive dementia, and amyloid deposits in CNS; cerebral amyloidosis with spongiform encephalopathy; Gerstmann-Straussler disease; Gerstmann-Straussler diseases; Gerstmann-Straussler inherited spongiform encephalopathy; Gerstmann-Straussler-Scheinker disease
Parent terms: is a dementia; is a prion disease; is a Nervous System Heredodegenerative Disorders
